Organism: Homo sapiens
Source: Human Phenotype Ontology gene annotations

Genes with this phenotype in their diseases (1):
- NBN (nibrin): Nijmegen breakage syndrome (OMIM:251260)

Phenotype: Progressive vitiligo
Identifier: HP:0005602
Parent terms: is a Vitiligo
